Transcription factor: IRX2 (iroquois homeobox 2)
Organism: Homo sapiens
Source: ChEA3 tissue library, other lower GI
Content: genes co-expressed with the factor in samples of this tissue

Co-expressed genes (300):
FBXL7, PPM1AP1, PCDHGA11, VAX2, ANTXR1, THBS2, LOXL2, RP11-730A19.9, PCDHGB7, PRKCA, LOX, S1PR3, TIMP2, BAG2, HCN2, SPOCK1, DKK3, RNF182, IRX2-DT, ADRA1D, BDKRB2, ZMAT3, STS, NID2, LTBP2,
AC012065.5, ALDH1L2, RP5-878I13.2, SERINC4, EDA2R, AFAP1, GJA3, TRAM2, PLBD2, OTULINL, PCDHGA12, KIF26B, ACVR1, SLC16A2, GS1-184P14.2, SYPL2, ASAP1, FBLN5, EHD3, MTND4P14, NID1, CALD1, RND3, LATS2, CALU,
PCDHGA7, KDELR3, SLC2A10, VAT1L, CYP2F2P, DSEL, HS3ST3A1, OR2S1P, AXL, EPAS1, MAP1LC3B, PEAR1, NTF4, PXDN, C14orf132, RP11-111F5.2, ARHGAP23, LPAR1, TPP1, GPNMB, CRTC3, PCDHGA4, WNT5A, MFAP4, SPMAP2L,
GLIS1, PCDHGA3, RAB23, PCDHGB1, OLFML2A, GDF1, AC004057.1, RP11-100G15.7, VGLL3, SH3PXD2A, XPOT, RECK, PRNP, GLI2, MBNL2, ULBP2, MMP2, AHRR, BACE1, F2R, DPY19L2P5, OXTR, SPOCD1, PXK, DIRC1,
PDGFD, RPS26P15, CUX1, C1QTNF7, PCDHGB5, PDE7B, SRP68P3, FILIP1L, DUSP7, GNA12, TFAP2C, EXT1, SRPX2, TGFBI, PTGFRN, CLMP, FRMD6, SCN8A, RP11-589M4.4, PCDHGA2, MAMLD1, PARVA, FHL2, MKX, CTIF,
MRC2, PRRX1, ARHGAP24, GBX2, WASF3, KLF17P2, CITED2, STK32B, UBQLN2, PCDHGB2, RP11-339B21.8, ST6GALNAC4P1, FGF7, LPCAT2, MMP14, SETD7, SEPTIN11, MASP1, PCDHGB4, TSHZ1, MARCHF4, MTSS2, COL5A1, RP11-1348G14.6, SLC41A1,
ZBTB4, HOXD10, DRAM1, LAMA1, INSYN2B, FNDC3A, ERMP1, PCDHGA10, SPIRE1, SLC1A5, DUSP10, TEAD1, MAGOH3P, KCTD7, RHBDD1, PSG5, BICC1, CREB3L2, SLC7A11, GPR176, ZSWIM5P1, PDCD1LG2, GORASP2, MXRA7, CDK2AP1,
SSTR1, KCND2, RP11-195F19.29, RP11-212D19.4, IRS1, PIP5K1C, CNNM1, MPZL1, LRP1, KLHL29, GOLGA7, YWHAQP6, NT5E, HLA-U, FADS2, MOSPD1, PRELP, SNAI2, FAM167A, SLC6A9, ITGA11, C1orf198, PLSCR4, VCL, ARCN1,
BCL9L, TGFB1, SCRN1, CTC-559E9.9, TPM4, FYCO1, BPGM, FOXO3B, GARS1, HTR1B, CRTAP, CD274, SCD, CDC42EP3, SYT11, ADAM9, ULBP3, STC2, FOXL2NB, L1CAM, RIPPLY1, SOCS5, TMEM185B, EHD2, NR2F2,
FMN2, TMEM47, FAP, PCDHGA9, GABRA5, FAM43A, UBE2R2, SSC5D, PID1, EVC, MDFIC, F3, CAP2, RAI14, CTB-60B18.22, SHROOM2, GLI3, SERTAD2, MSANTD3, FERMT2, PAPPA, NAV1, EGFR, DIPK1A, KRT34,
ECE1, ATP8B2, SH3D19, DIP2C, KLF7, SPRED2, NETO1, PDGFRB, PHTF2, MID2, DDR2, WNK1, TCAF1P1, SST, FADS1, C11orf87, MTCL1, CDH13, ZFP36L1, KIRREL1, PHF21A, VEGFC, NDST1, SPHKAP, EPB41L1,
HTR6, LIX1L, FOXE1, CGB7, LRCH2, RASA3, AC004231.7, DNM1P34, TRBV26OR9-2, HTR2B, DOCK11, RASL11B, RP11-989E6.13, NPM1P40, AC000078.5, PCDHGA1, GPR137B, MTMR2, SYNC, RBFOX2, ATP2B4, SHC3, TSSK5P, S100A5, KRTAP1-5
